Organism: Homo sapiens
Source: miEAA, miRPathDB Reactome mature

microRNAs (14):
- hsa-miR-346
- hsa-miR-625-3p
- hsa-miR-125a-5p
- hsa-miR-143-3p
- hsa-miR-224-5p
- hsa-miR-96-3p
- hsa-miR-497-5p
- hsa-miR-195-5p
- hsa-miR-184
- hsa-miR-126-3p
- hsa-miR-365a-3p
- hsa-miR-708-5p
- hsa-miR-424-5p
- hsa-miR-3977

microRNA set: Costimulation by the CD28 family
